Organism: Rattus norvegicus
Source: Alliance of Genome Resources disease annotations
Evidence codes: IEA electronic annotation

Associated genes (1):
- Mpz (myelin protein zero): implicated via orthology, IEA based on MPZ (Hsa), Mpz (Mmu)

Disease: congenital hypomyelinating neuropathy 2
A congenital hypomyelinating neuropathy that has material basis in heterozygous mutation in the MPZ gene on chromosome 1q23.
Identifier: DOID:0070679
Synonyms: CHN2
Parent terms: is a autosomal dominant disease; is a congenital hypomyelinating neuropathy
